Set: traffic
Species: Homo sapiens
Database: Harmonizome dataset GeneRIF Biological Term Annotations
Set type: biological term
Association: gene-biological term associations from literature-supported statements describing functions of genes
Measurement: association by literature curation

Genes (147):
- ARF1 (ARF GTPase 1)
- OCRL (OCRL inositol polyphosphate-5-phosphatase)
- ERLEC1 (endoplasmic reticulum lectin 1)
- STX4 (syntaxin 4)
- VAMP4 (vesicle associated membrane protein 4)
- COMMD1 (copper metabolism domain containing 1)
- RAB7A (RAB7A, member RAS oncogene family)
- ARFGAP2 (ARF GTPase activating protein 2)
- ERBB2 (erb-b2 receptor tyrosine kinase 2)
- CLIP1 (CAP-Gly domain containing linker protein 1)
- ADAMTS5 (ADAM metallopeptidase with thrombospondin type 1 motif 5)
- IKBKG (inhibitor of nuclear factor kappa B kinase regulatory subunit gamma)
- SPATA4 (spermatogenesis associated 4)
- COG1 (component of oligomeric golgi complex 1)
- RAB11FIP4 (RAB11 family interacting protein 4)
- IL5RA (interleukin 5 receptor subunit alpha)
- KRT8 (keratin 8)
- SNAP23 (synaptosome associated protein 23)
- KRAS (KRas proto-oncogene, GTPase)
- RGMA (repulsive guidance molecule BMP co-receptor a)
- MBL2 (mannose binding lectin 2)
- DIPK2A (divergent protein kinase domain 2A)
- ADRA2B (adrenoceptor alpha 2B)
- PI4K2A (phosphatidylinositol 4-kinase type 2 alpha)
- RAB4B (RAB4B, member RAS oncogene family)
- STX16 (syntaxin 16)
- KCND2 (potassium voltage-gated channel subfamily D member 2)
- LMAN1 (lectin, mannose binding 1)
- SLC6A3 (solute carrier family 6 member 3)
- GPR143 (G protein-coupled receptor 143)
- GGA3 (golgi associated, gamma adaptin ear containing, ARF binding protein 3)
- PRELID1 (PRELI domain containing 1)
- CCR5 (C-C motif chemokine receptor 5)
- JAKMIP1 (janus kinase and microtubule interacting protein 1)
- ARFGAP3 (ARF GTPase activating protein 3)
- SPAST (spastin)
- TLR7 (toll like receptor 7)
- NPC1 (NPC intracellular cholesterol transporter 1)
- RAB8A (RAB8A, member RAS oncogene family)
- ESPL1 (extra spindle pole bodies like 1, separase)
- APOA1 (apolipoprotein A1)
- SORL1 (sortilin related receptor 1)
- PTPN9 (protein tyrosine phosphatase non-receptor type 9)
- XPO1 (exportin 1)
- TLR3 (toll like receptor 3)
- KCNQ1 (potassium voltage-gated channel subfamily Q member 1)
- TBC1D20 (TBC1 domain family member 20)
- PPP6C (protein phosphatase 6 catalytic subunit)
- FUS (FUS DNA/RNA binding protein)
- PIKFYVE (phosphoinositide kinase, FYVE-type zinc finger containing)
- EGFR (epidermal growth factor receptor)
- RAMP1 (receptor activity modifying protein 1)
- RAB1A (RAB1A, member RAS oncogene family)
- CDKN1B (cyclin dependent kinase inhibitor 1B)
- VIP (vasoactive intestinal peptide)
- KLC2 (kinesin light chain 2)
- DIPK2B (divergent protein kinase domain 2B)
- CFTR (CF transmembrane conductance regulator)
- KIF5B (kinesin family member 5B)
- GJB1 (gap junction protein beta 1)
- CALCRL (calcitonin receptor like receptor)
- M6PR (mannose-6-phosphate receptor, cation dependent)
- VIM (vimentin)
- RP2 (RP2 activator of ARL3 GTPase)
- ITGA2 (integrin subunit alpha 2)
- MARCHF1 (membrane associated ring-CH-type finger 1)
- RAB11A (RAB11A, member RAS oncogene family)
- MET (MET proto-oncogene, receptor tyrosine kinase)
- EIF2A (eukaryotic translation initiation factor 2A)
- PLEKHB2 (pleckstrin homology domain containing B2)
- DSG2 (desmoglein 2)
- LEPR (leptin receptor)
- SEC31B (SEC31 homolog B, COPII component)
- TNF (tumor necrosis factor)
- COG5 (component of oligomeric golgi complex 5)
- SEC24C (SEC24 homolog C, COPII component)
- MMP2 (matrix metallopeptidase 2)
- KRT18 (keratin 18)
- FASLG (Fas ligand)
- KCNK2 (potassium two pore domain channel subfamily K member 2)
- ATP7B (ATPase copper transporting beta)
- AP1G1 (adaptor related protein complex 1 subunit gamma 1)
- KDELR1 (KDEL endoplasmic reticulum protein retention receptor 1)
- S1PR1 (sphingosine-1-phosphate receptor 1)
- LRP1 (LDL receptor related protein 1)
- TSHB (thyroid stimulating hormone subunit beta)
- SLC1A2 (solute carrier family 1 member 2)
- MYO1B (myosin IB)
- ADRA2A (adrenoceptor alpha 2A)
- ARF6 (ARF GTPase 6)
- HERC1 (HECT and RLD domain containing E3 ubiquitin protein ligase family member 1)
- GGA2 (golgi associated, gamma adaptin ear containing, ARF binding protein 2)
- MMP14 (matrix metallopeptidase 14)
- PTTG1 (PTTG1 regulator of sister chromatid separation, securin)
- RAB11B (RAB11B, member RAS oncogene family)
- AVEN (apoptosis and caspase activation inhibitor)
- RHOB (ras homolog family member B)
- ARAP1 (ArfGAP with RhoGAP domain, ankyrin repeat and PH domain 1)
- LDLRAP1 (low density lipoprotein receptor adaptor protein 1)
- GBF1 (golgi brefeldin A resistant guanine nucleotide exchange factor 1)
- ACKR2 (atypical chemokine receptor 2)
- RASA1 (RAS p21 protein activator 1)
- CXCL12 (C-X-C motif chemokine ligand 12)
- ADRB2 (adrenoceptor beta 2)
- SPAG9 (sperm associated antigen 9)
- MC2R (melanocortin 2 receptor)
- APBA3 (amyloid beta precursor protein binding family A member 3)
- MMP9 (matrix metallopeptidase 9)
- APOA5 (apolipoprotein A5)
- ATP1B1 (ATPase Na+/K+ transporting subunit beta 1)
- ADAMTS4 (ADAM metallopeptidase with thrombospondin type 1 motif 4)
- BIN1 (bridging integrator 1)
- GRB2 (growth factor receptor bound protein 2)
- BUB1B (BUB1 mitotic checkpoint serine/threonine kinase B)
- NUP98 (nucleoporin 98 and 96 precursor)
- ATP6V1A (ATPase H+ transporting V1 subunit A)
- STX12 (syntaxin 12)
- SRC (SRC proto-oncogene, non-receptor tyrosine kinase)
- DTNBP1 (dystrobrevin binding protein 1)
- PRAF2 (PRA1 domain family member 2)
- RAB11FIP5 (RAB11 family interacting protein 5)
- KPNB1 (karyopherin subunit beta 1)
- CLTC (clathrin heavy chain)
- VTI1A (vesicle transport through interaction with t-SNAREs 1A)
- KCNE1 (potassium voltage-gated channel subfamily E regulatory subunit 1)
- RAB5A (RAB5A, member RAS oncogene family)
- COG3 (component of oligomeric golgi complex 3)
- SEM1 (SEM1 26S proteasome subunit)
- AVPR2 (arginine vasopressin receptor 2)
- APP (amyloid beta precursor protein)
- BUB1 (BUB1 mitotic checkpoint serine/threonine kinase)
- VAMP7 (vesicle associated membrane protein 7)
- GGA1 (golgi associated, gamma adaptin ear containing, ARF binding protein 1)
- KCNA5 (potassium voltage-gated channel subfamily A member 5)
- PICALM (phosphatidylinositol binding clathrin assembly protein)
- CD1A (CD1a molecule)
- YWHAQ (tyrosine 3-monooxygenase/tryptophan 5-monooxygenase activation protein theta)
- RAB26 (RAB26, member RAS oncogene family)
- DSC2 (desmocollin 2)
- FURIN (furin, paired basic amino acid cleaving enzyme)
- GJA1 (gap junction protein alpha 1)
- PPP1R15B (protein phosphatase 1 regulatory subunit 15B)
- SEC16A (SEC16 homolog A, endoplasmic reticulum export factor)
- ARL13B (ARF like GTPase 13B)
- RAB21 (RAB21, member RAS oncogene family)
- GNAS (GNAS complex locus)
- ITGB1 (integrin subunit beta 1)
